microRNA set: cellular response to type II interferon (GO:0071346)
Species: Mus musculus
Database: miEAA, GO Annotations indirect mature

microRNAs (159):
mmu-let-7b-5p mmu-let-7e-5p mmu-miR-105 mmu-miR-10a-5p mmu-miR-10b-5p mmu-miR-1192 mmu-miR-1195 mmu-miR-1199-5p mmu-miR-122-5p mmu-miR-124-3p mmu-miR-1251-5p mmu-miR-125a-5p mmu-miR-125b-5p mmu-miR-129-1-3p mmu-miR-129-2-3p mmu-miR-129-5p mmu-miR-1306-5p mmu-miR-133a-3p mmu-miR-136-5p mmu-miR-139-5p mmu-miR-141-3p mmu-miR-146a-5p mmu-miR-146b-5p mmu-miR-148a-3p mmu-miR-148b-3p
mmu-miR-150-5p mmu-miR-152-3p mmu-miR-15a-5p mmu-miR-17-5p mmu-miR-181a-5p mmu-miR-182-5p mmu-miR-186-5p mmu-miR-1896 mmu-miR-1912-3p mmu-miR-1933-3p mmu-miR-1934-5p mmu-miR-194-5p mmu-miR-1941-5p mmu-miR-1960 mmu-miR-1971 mmu-miR-1981-5p mmu-miR-19a-3p mmu-miR-19b-3p mmu-miR-1a-3p mmu-miR-1b-5p mmu-miR-200a-3p mmu-miR-203-3p mmu-miR-214-3p mmu-miR-22-3p mmu-miR-223-3p
mmu-miR-23a-3p mmu-miR-24-3p mmu-miR-27a-3p mmu-miR-27b-3p mmu-miR-290a-5p mmu-miR-291a-3p mmu-miR-292a-5p mmu-miR-294-3p mmu-miR-295-3p mmu-miR-296-3p mmu-miR-297a-5p mmu-miR-297b-3p mmu-miR-298-5p mmu-miR-29a-3p mmu-miR-301b-3p mmu-miR-302a-3p mmu-miR-302b-3p mmu-miR-302d-3p mmu-miR-3064-5p mmu-miR-3066-5p mmu-miR-3074-1-3p mmu-miR-3078-5p mmu-miR-3082-3p mmu-miR-3085-3p mmu-miR-3086-3p
mmu-miR-3087-3p mmu-miR-3089-5p mmu-miR-3097-3p mmu-miR-3097-5p mmu-miR-30e-5p mmu-miR-3102-3p mmu-miR-3110-5p mmu-miR-324-3p mmu-miR-329-3p mmu-miR-33-5p mmu-miR-330-5p mmu-miR-335-3p mmu-miR-339-5p mmu-miR-340-5p mmu-miR-342-3p mmu-miR-344d-3p mmu-miR-344e-3p mmu-miR-344f-3p mmu-miR-3470a mmu-miR-3470b mmu-miR-3473c mmu-miR-3473d mmu-miR-351-5p mmu-miR-362-3p mmu-miR-362-5p
mmu-miR-374c-5p mmu-miR-384-3p mmu-miR-410-3p mmu-miR-425-5p mmu-miR-434-3p mmu-miR-451a mmu-miR-453 mmu-miR-465a-5p mmu-miR-465b-5p mmu-miR-465c-5p mmu-miR-466a-3p mmu-miR-466b-3p mmu-miR-466c-3p mmu-miR-466d-3p mmu-miR-466d-5p mmu-miR-466e-3p mmu-miR-466f-3p mmu-miR-466i-5p mmu-miR-466k mmu-miR-466l-5p mmu-miR-466m-3p mmu-miR-466n-3p mmu-miR-466o-3p mmu-miR-466p-3p mmu-miR-467g
mmu-miR-495-3p mmu-miR-5116 mmu-miR-5125 mmu-miR-5127 mmu-miR-5135 mmu-miR-541-5p mmu-miR-574-5p mmu-miR-665-3p mmu-miR-669a-3-3p mmu-miR-669a-3p mmu-miR-669f-3p mmu-miR-669m-3p mmu-miR-669o-3p mmu-miR-673-5p mmu-miR-674-5p mmu-miR-692 mmu-miR-698-3p mmu-miR-706 mmu-miR-709 mmu-miR-717 mmu-miR-742-3p mmu-miR-758-3p mmu-miR-759 mmu-miR-760-5p mmu-miR-761
mmu-miR-7a-5p mmu-miR-7b-5p mmu-miR-802-5p mmu-miR-804 mmu-miR-875-5p mmu-miR-883a-3p mmu-miR-883a-5p mmu-miR-883b-3p mmu-miR-9-5p
